ligand-gated monoatomic ion channel activity involved in regulation of presynaptic membrane potential (GO:0099507)
Rattus norvegicus, miEAA, GO Annotations indirect mature

microRNAs (3):
- rno-miR-181a-5p
- rno-miR-139-5p
- rno-miR-132-3p
